# Astrocytoma of brain

Organism: Homo sapiens
Source: DisGeNET, all sources
Class: Neoplastic Process

Score below 0.1, mostly text-mined (7):
ANG, MMP1, MMP9, PON1, RORC, VEGFA, EZR

UMLS: C3695127
